# SP6 (Sp6 transcription factor)

Organism: Homo sapiens
Source: ChEA3 tissue library, lung
Content: genes co-expressed with the factor in samples of this tissue

Co-expressed genes (300):
MAL, KLK8, SRMS, NLRP2, SBK3, MBOAT7, VGLL1, KLK5, SOX15, KLK6, FSTL5, PANX2, UGT1A3, LYPD3, ZNF488, JPH2, PTGES, SULF2, KRT3, INHBB, CACNG4, WNT6, TNNT1, NHSL3, LAS1L,
CALB2, MICALL1, RAB15, PPP6R1, GPR158, ALPP, TMEM184B, AIF1L, SBK2, PLEKHG6, VANGL1, CAMK2G, MAG, L1CAM, DLST, ANKRD2, LIPK, ANXA8L1, SLURP1, SLC28A1, WNT7B, TMEM139, PKP2, TSEN34, NAT2,
ANXA8, ZNF865, SSH3, IGLJCOR18, FBXO2, KCNK1, GPR78, GJB3, UPK2, TNFRSF21, PABPC4, TINAGL1, OBSL1, SPIN4, KCNJ18, ZNF787, CAPN1, CTXN1, ALDH1A3, MANSC4, ECEL1P1, KLK9, LY6D, RP11-736N17.9, ATP6V1B1,
TRIM29, GREP1, FAHD2P1, U2AF2, EPHX3, EPHB6, KRT7, TMC4, CLDN7, PLA2G2F, RP5-878I13.2, PACSIN1, RBBP8NL, LRRC42, B3GNT3, PTGFRN, MYH14, MYH15, MTND2P5, CTC-518B2.8, CDC42BPB, DOCK3, TACSTD2, OR10A3, KMT5C,
CUL3, SLC39A2, DAG1, WNK2, KRT8, UGT1A4, ELMO3, FOXO6, SLC25A10, ABTB2, ABCD1, AMER1, KRT13, KLK7, RNF224, KRT18, ANKS6, RAP2CP1, THAP12P8, SACK1H, KREMEN2, C22orf23, EFHD1, CLDN9, RP11-885L14.1,
MUC20, SFN, TMEM238, HNRNPUL2-BSCL2, FSCN1, TPRN, EXOC3, KRT19, MAGEA6, REPIN1, PCDH1, CNOT3, EVPLL, GIPC1, SLC6A9, OSR2, SLC6A17, TFG, SH3GLB2, INA, PSCA, RP1-4G17.5, HMGA1P5, ISOC2, ADGRF4,
TRIM17, AKR1B1, PRR15, FNDC11, RP4-740C4.5, RPL28, C1QTNF6, JDP2, RP11-69L16.6, JUP, PLD2, TRAF7, RHOD, INHA, ZNF628, RXRA, TTLL12, CAMSAP3, TMEM278, CSAG3, FAM131C, HNRNPA1P33, G6PD, CNNM4, USP5,
TRPV6, GPC1, NAT14, AP1M2, FGF11, VAV2, GRHL2, AHSA1, TMEM86B, IRAK1, PEX5, AGAP1, FAM110C, HACD2, DUSP13B, CMBL, UBL4B, NPDC1, ATIC, KEAP1, AMN, RIPK4, FAM25C, RP11-989E6.13, TNK1,
PALM3, SEZ6L2, PPP1R13L, AMOT, EEIG1, CHERP, NR2F6, MAB21L4, LHX1, DYNC1H1, BCAR3, AMOTL1, ELF4, EPN1, RP4-663N10.2, PKP3, OR7E91P, EPS8L1, CSDE1, UGT1A6, GPRC5B, ZBTB12, WWC1, GCLM, SLC35F3,
CCDC120, CHCHD2, KRT8P18, MEX3D, AP1S1, FBXL19, MISP, CHPF, RP11-719K4.3, GJB5, PPL, PRPF19, KRT19P1, KRT18P14, CLDN4, SCAF1, GATA2, PKN1, CBLC, IGFBP3, RP4-663N10.3, CCT6A, BAG5, CLUH, ANO1,
ZFPM1, SOX12, CDKN2A, PROSER2, ESRP1, UPF1, C1orf226, AREL1, PTPRF, PRR12, GJB4, KDM1A, NCKAP1, AC114812.5, CITED4, CUL4B, RCOR1, TCFL5, EPN3, TRIM16L, MAZ, IGSF3, NLGN2, RNF44, ST14,
HES5, RP11-565P22.6, GMEB2, TMPRSS13, RP11-40F6.1, C6orf132, ALDH3B2, CSAG4, PGLS, SCAMP5, PIEZO1, CAMK2N2, FAM174B, RP11-281P11.1, LSM14B, WNT9A, FIZ1, CACNG6, MAGEA3, ACSL3, NKX6-1, TMEM198, POMT2, STAU1, TSPAN15
